synaptonemal complex assembly
Rattus norvegicus, Gene Ontology annotations

The cell cycle process in which the synaptonemal complex is formed. This is a structure that holds paired chromosomes together during prophase I of meiosis and that promotes genetic recombination.

Identifier: GO:0007130
Synonyms: synaptonemal complex formation
Parent terms: is a cellular component assembly; is a chromosome organization involved in meiotic cell cycle; is a synaptonemal complex organization; part of homologous chromosome pairing at meiosis
Child terms with annotated genes: lateral element assembly (2)
Aspect: biological process
Evidence codes: IBA biological aspect of ancestor; IEA electronic annotation; ISO sequence orthology; ISS sequence or structural similarity

Genes annotated directly (16):
- Sycp3 (synaptonemal complex protein 3): acts upstream of or within, ISO | involved in, ISO
- Tex11 (testis expressed 11): acts upstream of or within, ISO | involved in, IBA
- Hormad1 (HORMA domain containing 1): involved in, ISS; IBA; IEA; ISO
- Syce1l (synaptonemal complex central element protein 1-like): involved in, IEA
- Bag6 (BAG cochaperone 6): involved in, ISS; ISO
- Syce3 (synaptonemal complex central element protein 3): involved in, IEA; IBA; ISO
- Syce2 (synaptonemal complex central element protein 2): involved in, IEA
- C14h1orf146 (similar to human chromosome 1 open reading frame 146): involved in, IEA; ISO
- Shoc1 (shortage in chiasmata 1): involved in, IEA; ISO
- Six6os1 (Six6 opposite strand transcript 1): involved in, ISO
- Tex15 (testis expressed 15, meiosis and synapsis associated): acts upstream of or within, ISO | involved in, IBA
- Meioc (meiosis specific with coiled-coil domain): involved in, IEA; ISO
- Sycp1 (synaptonemal complex protein 1): acts upstream of or within, ISO | involved in, IEA; ISS; ISO
- Syce1 (synaptonemal complex central element protein 1): involved in, IEA
- Trip13 (thyroid hormone receptor interactor 13): involved in, ISS; ISO
- Hormad2 (HORMA domain containing 2): involved in, IBA

Genes annotated directly: acts upstream of or within, ISO (11):
Ago4, Cpeb1, Ehmt2, Mcmdc2, Mlh3, Rad21l1, Rec8, Spo11, Syde1, Terb2, Tex12
